GO term: tRNA (m1A) methyltransferase complex
Species: Caenorhabditis elegans
Database: Gene Ontology annotations
Description: A protein complex involved in the catalysis of the formation of the modified nucleotide 1-methyladenosine (m1A) in tRNA. In yeast, it is a heterotetramer of two subunits, Gcd10p and Gcd14p, while in bacteria and archaea it is a homotetramer.
Identifier: GO:0031515
Parent terms: is a tRNA methyltransferase complex
Aspect: cellular component
Evidence codes: IBA biological aspect of ancestor; IEA electronic annotation

Genes annotated directly (2):
- trm-61A (tRNA (adenine(58)-N(1))-methyltransferase catalytic subunit TRMT61A): part of, IEA; IBA
- trmt-6 (tRNA (adenine(58)-N(1))-methyltransferase non-catalytic subunit TRM6): part of, IEA; IBA
